# peptide pheromone maturation

Organism: Candida albicans SC5314
Source: Gene Ontology annotations
Aspect: biological process
Evidence codes: IBA biological aspect of ancestor; IEA electronic annotation; IGI genetic interaction; IMP mutant phenotype; ISS sequence or structural similarity

The generation of a mature, active peptide pheromone via processes unique to its processing and modification. An example of this process is found in Saccharomyces cerevisiae.

Genes annotated directly (5):
- CAALFM_C601120CA (protein-S-isoprenylcysteine carboxyl O-methyltransferase): acts upstream of or within, IEA | involved in, IBA
- CAALFM_C601130WA (uncharacterized protein): involved in, IBA
- KEX2 (kexin): acts upstream of or within, IGI with SGD:S000005182 PMID:9360967; IGI with CGD:CAL0001991 PMID:14665468; IMP PMID:12453220
- RAM2 (bifunctional protein farnesyltransferase/protein geranylgeranyltransferase): involved in, IBA
- STE13 (Ste13p): acts upstream of or within, ISS PMID:16055315

Identifier: GO:0007323
Synonyms: pheromone processing
Parent terms: is a protein maturation
